# ketone biosynthetic process (GO:0042181)

Organism: Mus musculus
Source: miEAA, GO Annotations indirect mature

microRNAs (2):
- mmu-miR-495-3p
- mmu-miR-1192
